Organism: Candida albicans SC5314
Source: Candida Genome Database phenotype annotations

Genes whose perturbation gives this phenotype (4):
- AHR1 (Zn(II)2Cys6 transcription factor AHR1): null, homozygous diploid, classical genetics PMID:30921326
- HMO1 (Hmo1p): null, homozygous diploid, classical genetics PMID:30921326
- HOG1 (mitogen-activated protein kinase): null, homozygous diploid, classical genetics PMID:30921326
- SFP1 (zinc-coordinating transcription factor): null, homozygous diploid, classical genetics PMID:30921326

Phenotype: critical cell size at START (G1 cell-size checkpoint): decreased
The cell volume (or size) which must be attained before cells can pass through START, a checkpoint which operates in G1, and commit to a full round of cell division.
